Organism: Caenorhabditis elegans
Source: Gene Ontology annotations
Aspect: biological process
Evidence codes: IEA electronic annotation

Genes annotated directly (1):
- fdx-2 (2Fe-2S ferredoxin-type domain-containing protein): involved in, IEA

Further genes annotated to more specific terms (1):
- W09D10.4 (Protein phosphatase)

GO term: regulation of ketone biosynthetic process
Any process that modulates the frequency, rate or extent of the chemical reactions and pathways resulting in the formation of a ketone, carried out by individual cells.
Identifier: GO:0010566
Parent terms: is a regulation of biosynthetic process; is a regulation of ketone metabolic process; is a regulation of small molecule metabolic process
Regulates: regulates ketone biosynthetic process
Child terms with annotated genes: regulation of ubiquinone biosynthetic process (1)
